Organism: Bos taurus
Source: Gene Ontology annotations
Aspect: biological process
Evidence codes: IEA electronic annotation; ISS sequence or structural similarity

Genes annotated directly (2):
- RNF169 (ring finger protein 169): involved in, ISS; IEA
- TWIST1 (twist family bHLH transcription factor 1): involved in, IEA

Further genes annotated to more specific terms (26):
KLHL15 POLQ MAGEF1 FBH1 NUDT16L1 RIF1 CYREN PLK1 SHLD1 UBQLN4 RADX TP53BP1 KAT5 FIGNL1 HELB MAD2L2 HMGA2 ERCC6 HSF1 PARPBP CGAS AUNIP CSNK2A1 ABL1 FIRRM
C1QBP

GO term: negative regulation of double-strand break repair
Any process that stops, prevents or reduces the frequency, rate or extent of double-strand break repair.
Identifier: GO:2000780
Parent terms: is a negative regulation of DNA repair; is a regulation of double-strand break repair
Regulates: negatively regulates double-strand break repair
Child terms with annotated genes: negative regulation of double-strand break repair via homologous recombination (20); negative regulation of double-strand break repair via nonhomologous end joining (6)
